Disease: cleidocranial dysplasia 2
Species: Homo sapiens
Database: GenCC gene-disease validity submissions
Identifier: MONDO:0859307

Genes (1):
- CBFB (core-binding factor subunit beta): limited (autosomal dominant, Ambry Genetics); strong (autosomal dominant, Labcorp Genetics (formerly Invitae)) PMID:36241386; moderate (autosomal dominant, G2P) PMID:36241386; definitive (autosomal dominant, ClinGen) PMID:12434152 PMID:12434156
